Organism: Homo sapiens
Source: Harmonizome dataset ENCODE Transcription Factor Targets (part 4 of 4)
Set type: transcription factor
Association: target gene-transcription factor associations by binding of transcription factor near transcription start site of gene
Measurement: transcription factor DNA-binding by ChIP-seq

Genes, continued:
RNASEH2A, RNASEH2B, RNASEH2C, RNASEK, RNASEK-C17orf49, RNASEL, RNASET2, RND1, RND2, RND3, RNF10, RNF103, RNF103-CHMP3, RNF11, RNF111, RNF113A, RNF114, RNF115, RNF121, RNF122, RNF123, RNF125, RNF126, RNF13, RNF130,
RNF135, RNF138, RNF138P1, RNF139, RNF141, RNF144B, RNF145, RNF146, RNF149, RNF151, RNF166, RNF167, RNF168, RNF169, RNF170, RNF181, RNF182, RNF185, RNF187, RNF19A, RNF19B, RNF2, RNF20, RNF207, RNF213,
RNF214, RNF216, RNF216P1, RNF217, RNF217-AS1, RNF223, RNF24, RNF25, RNF26, RNF31, RNF32, RNF32-DT, RNF34, RNF38, RNF4, RNF40, RNF41, RNF43, RNF44, RNF5P1, RNF6, RNF7, RNF8, RNFT1, RNFT2,
RNGTT, RNH1, RNLS, RNMT, RNPC3, RNPEP, RNPEPL1, RNPS1, RNU11, RNU12, RNU4ATAC, RNU6ATAC, RO60, ROCK1, ROCK2, ROGDI, ROM1, ROMO1, ROPN1L, ROR2, RP2, RP9, RP9P, RPA1, RPA2,
RPA3, RPAIN, RPAP1, RPAP2, RPAP3, RPE, RPF1, RPF2, RPGR, RPGRIP1L, RPIA, RPL10, RPL10A, RPL11, RPL12, RPL13, RPL13A, RPL13AP5, RPL14, RPL15, RPL17, RPL17-C18orf32, RPL18, RPL18A, RPL19,
RPL21, RPL21P28, RPL22, RPL22L1, RPL23, RPL23A, RPL23AP53, RPL23AP7, RPL24, RPL26, RPL26L1, RPL27, RPL27A, RPL28, RPL29, RPL3, RPL30, RPL31, RPL32, RPL32P3, RPL34, RPL35, RPL35A, RPL36, RPL36A,
RPL36A-HNRNPH2, RPL36AL, RPL37, RPL37A, RPL38, RPL39, RPL39L, RPL4, RPL41, RPL5, RPL6, RPL7, RPL7A, RPL7L1, RPL8, RPL9, RPLP0, RPLP1, RPLP2, RPN1, RPN2, RPP14, RPP25, RPP25L, RPP30,
RPP38, RPP38-DT, RPP40, RPPH1, RPRD1A, RPRD1B, RPRD2, RPS10, RPS10-NUDT3, RPS11, RPS12, RPS13, RPS14, RPS15, RPS15A, RPS16, RPS19, RPS19BP1, RPS2, RPS20, RPS21, RPS23, RPS24, RPS25, RPS26,
RPS27, RPS27A, RPS27L, RPS28, RPS29, RPS2P32, RPS3, RPS3A, RPS4X, RPS5, RPS6, RPS6KA3, RPS6KA4, RPS6KA5, RPS6KB1, RPS6KB2, RPS6KC1, RPS7, RPS8, RPS9, RPSA, RPSA2, RPTOR, RPUSD1, RPUSD2,
RPUSD3, RPUSD4, RRAGA, RRAGB, RRAGC, RRAGD, RRAS, RRBP1, RREB1, RRM1, RRM2, RRM2B, RRN3, RRN3P1, RRN3P2, RRN3P3, RRP1, RRP12, RRP15, RRP1B, RRP36, RRP7A, RRP7BP, RRP8, RRP9,
RRS1, RSAD1, RSBN1, RSBN1L, RSF1, RSKR, RSL1D1, RSL24D1, RSPH1, RSPH3, RSPH6A, RSPRY1, RSRC1, RSRC2, RSRP1, RSU1, RTCA, RTCB, RTEL1, RTEL1-TNFRSF6B, RTF1, RTF2, RTKN, RTL10, RTL8A,
RTL8B, RTL8C, RTN2, RTN3, RTN4, RTN4IP1, RTN4RL1, RTP4, RTRAF, RTTN, RUBCN, RUBCNL, RUFY1, RUFY2, RUNDC1, RUNX1, RUNX3, RUSC1, RUSC1-AS1, RUSC2, RUSF1, RUVBL1, RUVBL2, RWDD1, RWDD2A,
RWDD2B, RWDD3, RWDD4, RXFP4, RXRA, RXYLT1, RYK, S100A1, S100A10, S100A11, S100A13, S100A2, S100PBP, S100Z, S1PR1, S1PR2, S1PR4, SAA1, SAAL1, SAC3D1, SACK1A, SACK1B, SACK1D, SACK1E, SACK1G,
SACK1H, SACM1L, SAE1, SAFB, SAFB2, SAGE1, SAMD1, SAMD10, SAMD12, SAMD12-AS1, SAMD13, SAMD15, SAMD4B, SAMD8, SAMHD1, SAMM50, SAMSN1, SAMTOR, SANBR, SAP130, SAP18, SAP30, SAP30BP, SAP30L, SAPCD2,
SAR1A, SAR1B, SARAF, SARM1, SARNP, SARS1, SARS2, SART1, SART3, SASH3, SASS6, SAT1, SAT2, SAV1, SAXO2, SAXO6, SAYSD1, SBDS, SBDSP1, SBK1, SBNO2, SC5D, SCAF1, SCAF11, SCAF4,
SCAF8, SCAI, SCAMP1, SCAMP2, SCAMP3, SCAMP4, SCAND1, SCAND2P, SCAP, SCARB1, SCARB2, SCARF1, SCARNA13, SCARNA16, SCARNA17, SCARNA2, SCCPDH, SCD, SCD5, SCFD1, SCFD2, SCG5, SCGB1A1, SCGB1C1, SCIMP,
SCLT1, SCLY, SCMH1, SCN5A, SCN9A, SCNM1, SCO1, SCO2, SCPEP1, SCRIB, SCRN1, SCRN2, SCRN3, SCYL1, SCYL2, SCYL3, SDAD1, SDC1, SDC4, SDCBP, SDCCAG8, SDE2, SDF2, SDF2L1, SDF4,
SDHA, SDHAF1, SDHAF2, SDHAF3, SDHAF4, SDHAP1, SDHAP2, SDHAP3, SDHB, SDHC, SDHD, SDR39U1, SDSL, SEC11A, SEC11C, SEC13, SEC14L1, SEC16A, SEC22A, SEC22B, SEC22C, SEC23A, SEC23B, SEC23IP, SEC24A,
SEC24B, SEC24B-AS1, SEC24C, SEC24D, SEC31A, SEC61A1, SEC61A2, SEC61B, SEC61G, SEC62, SEC63, SECISBP2, SECISBP2L, SECTM1, SEH1L, SEL1L, SEL1L3, SELENBP1, SELENOF, SELENOH, SELENOI, SELENOK, SELENOO, SELENOT, SELENOW,
SELPLG, SEM1, SEMA3C, SEMA3G, SEMA4A, SEMA4B, SEMA4C, SEMA4F, SEMA5A, SEMA6A, SEMA6C, SEMA7A, SENP1, SENP2, SENP3, SENP3-EIF4A1, SENP5, SENP6, SENP7, SEPHS1, SEPHS2, SEPSECS, SEPT5-GP1BB, SEPTIN1, SEPTIN10,
SEPTIN11, SEPTIN2, SEPTIN6, SEPTIN7, SEPTIN7P2, SEPTIN7P9, SEPTIN8, SEPTIN9, SERAC1, SERBP1, SERF2, SERF2-C15ORF63, SERGEF, SERHL2, SERINC1, SERINC3, SERINC4, SERINC5, SERP1, SERPINB1, SERPINB2, SERPINB6, SERPINB8, SERPINB9, SERPINE1,
SERPINH1, SERPINI1, SERTAD1, SERTAD2, SERTAD3, SESN1, SESN2, SESN3, SET, SETBP1, SETD1A, SETD1B, SETD2, SETD3, SETD4, SETD5, SETD6, SETD7, SETD9, SETDB1, SETDB2, SETMAR, SETX, SEZ6L2, SF1,
SF3A1, SF3A2, SF3A3, SF3B1, SF3B2, SF3B3, SF3B4, SF3B5, SF3B6, SFI1, SFMBT1, SFMBT2, SFN, SFPQ, SFR1, SFRP5, SFSWAP, SFT2D1, SFT2D2, SFT2D3, SFXN1, SFXN2, SFXN4, SFXN5, SGCE,
SGF29, SGIP1, SGMS1, SGO1, SGO2, SGPL1, SGPP1, SGPP2, SGSH, SGSM2, SGSM3, SGTA, SGTB, SH2B1, SH2B2, SH2B3, SH2D2A, SH2D3A, SH2D3C, SH2D4B, SH3BGR, SH3BGRL, SH3BGRL2, SH3BGRL3, SH3BP1,
SH3BP5L, SH3GL1, SH3GLB1, SH3KBP1, SH3RF1, SH3TC1, SH3YL1, SHARPIN, SHB, SHBG, SHC1, SHCBP1, SHF, SHFL, SHISA2, SHISA8, SHKBP1, SHLD1, SHLD2, SHMT1, SHMT2, SHOC2, SHOX2, SHPK, SHPRH,
SHQ1, SHROOM1, SHTN1, SIAH1, SIAH2, SIDT1, SIDT2, SIGIRR, SIGLEC10, SIGMAR1, SIK1, SIK2, SIK3, SIKE1, SIL1, SIN3A, SIN3B, SINHCAF, SIPA1, SIPA1L3, SIRAL1, SIRAL2, SIRPB1, SIRPG, SIRT1,
SIRT2, SIRT3, SIRT4, SIRT5, SIRT6, SIRT7, SIT1, SIVA1, SIX4, SIX5, SKA1, SKA2, SKA3, SKAP1, SKAP2, SKI, SKIC3, SKIDA1, SKIL, SKP1, SKP2, SLAIN1, SLAIN2, SLAMF1, SLAMF6,
SLAMF7, SLBP, SLC10A2, SLC10A3, SLC10A7, SLC11A2, SLC12A2, SLC12A4, SLC12A6, SLC12A9, SLC13A3, SLC14A1, SLC15A3, SLC15A4, SLC16A1, SLC16A10, SLC16A11, SLC16A13, SLC16A14, SLC16A3, SLC16A5, SLC16A6, SLC17A5, SLC17A9, SLC18A2,
SLC18B1, SLC19A1, SLC19A2, SLC1A1, SLC1A4, SLC1A5, SLC20A1, SLC20A2, SLC22A20P, SLC22A4, SLC22A5, SLC23A1, SLC23A3, SLC24A3, SLC25A1, SLC25A10, SLC25A11, SLC25A12, SLC25A13, SLC25A14, SLC25A15, SLC25A16, SLC25A17, SLC25A19, SLC25A20,
SLC25A21, SLC25A22, SLC25A23, SLC25A24, SLC25A25, SLC25A28, SLC25A29, SLC25A3, SLC25A30, SLC25A32, SLC25A33, SLC25A35, SLC25A36, SLC25A37, SLC25A38, SLC25A39, SLC25A4, SLC25A40, SLC25A42, SLC25A43, SLC25A44, SLC25A45, SLC25A46, SLC25A5, SLC25A5-AS1,
SLC25A51, SLC25A53, SLC25A6, SLC26A1, SLC26A11, SLC26A2, SLC26A4, SLC26A6, SLC26A8, SLC27A1, SLC27A3, SLC27A4, SLC27A5, SLC29A1, SLC29A2, SLC29A3, SLC2A1, SLC2A11, SLC2A13, SLC2A3, SLC2A4RG, SLC2A5, SLC2A6, SLC2A8, SLC30A1,
SLC30A5, SLC30A6, SLC30A7, SLC30A9, SLC31A1, SLC31A2, SLC33A1, SLC33A2, SLC35A1, SLC35A2, SLC35A3, SLC35A4, SLC35A5, SLC35B1, SLC35B2, SLC35B3, SLC35B4, SLC35C1, SLC35D1, SLC35D4, SLC35E1, SLC35E2B, SLC35E3, SLC35E4, SLC35F2,
SLC35F5, SLC35F6, SLC35G1, SLC35G2, SLC35G6, SLC35H1, SLC36A1, SLC36A4, SLC37A2, SLC37A3, SLC37A4, SLC38A1, SLC38A10, SLC38A12, SLC38A2, SLC38A6, SLC38A7, SLC38A8, SLC38A9, SLC39A1, SLC39A10, SLC39A11, SLC39A13, SLC39A14, SLC39A3,
SLC39A6, SLC39A8, SLC39A9, SLC3A2, SLC40A1, SLC41A1, SLC43A1, SLC43A2, SLC43A3, SLC44A1, SLC44A2, SLC45A3, SLC45A4, SLC46A1, SLC46A3, SLC48A1, SLC49A4, SLC4A1, SLC4A1AP, SLC4A2, SLC50A1, SLC52A2, SLC5A11, SLC5A3, SLC5A5,
SLC5A6, SLC60A2, SLC61A1, SLC66A1, SLC66A2, SLC66A3, SLC67A1-AS, SLC67A2, SLC68A1, SLC6A14, SLC6A19, SLC6A20, SLC6A6, SLC6A8, SLC6A9, SLC71A1, SLC71A2, SLC71A3P, SLC75A1, SLC7A1, SLC7A11, SLC7A2, SLC7A5, SLC7A5P1, SLC7A5P2,
SLC7A6, SLC7A6OS, SLC8B1, SLC9A1, SLC9A3-OT1, SLC9A5, SLC9A7, SLC9A8, SLC9B1, SLC9B2, SLC9D1, SLCO1A2, SLCO4A1, SLCO5A1, SLEAR, SLF1, SLF2, SLFN11, SLFN12, SLFN12L, SLFN13, SLFN5, SLFNL1, SLIRP, SLIRP-OT1,
SLIT2, SLK, SLMAP, SLMO2-ATP5E, SLTM, SLU7, SLX4, SLX4IP, SLX9, SMAD1, SMAD2, SMAD3, SMAD4, SMAD5, SMAD5-AS1, SMAD6, SMAD7, SMAGP, SMAP1, SMAP2, SMARCA2, SMARCA4, SMARCA5, SMARCAD1, SMARCAL1,
SMARCB1, SMARCC1, SMARCC2, SMARCD1, SMARCD2, SMARCE1, SMC1A, SMC2, SMC3, SMC4, SMC5, SMC6, SMCHD1, SMCO1, SMCO4, SMCR8, SMDT1, SMG1, SMG5, SMG6, SMG7, SMG7-AS1, SMG8, SMG9, SMIM11,
SMIM12, SMIM13, SMIM14, SMIM15, SMIM19, SMIM20, SMIM26, SMIM29, SMIM3, SMIM7, SMIM8, SMNDC1, SMO, SMPD1, SMPD2, SMPD4, SMS, SMTN, SMU1, SMUG1, SMURF1, SMURF2, SMYD2, SMYD3, SMYD4,
SMYD5, SNAI1, SNAI3, SNAP23, SNAP29, SNAP47, SNAPC1, SNAPC2, SNAPC3, SNAPC4, SNAPC5, SNAPIN, SNCG, SND1, SNF8, SNHG1, SNHG10, SNHG11, SNHG12, SNHG15, SNHG20, SNHG29, SNHG3, SNHG32, SNHG4,
SNHG5, SNHG6, SNHG7, SNHG8, SNHG9, SNIP1, SNN, SNORA10, SNORA11B, SNORA13, SNORA14B, SNORA16A, SNORA17A, SNORA17B, SNORA18, SNORA20, SNORA21, SNORA24, SNORA25, SNORA26, SNORA27, SNORA2C, SNORA31, SNORA32, SNORA33,
SNORA37, SNORA3A, SNORA3B, SNORA4, SNORA40, SNORA44, SNORA48, SNORA50C, SNORA52, SNORA56, SNORA57, SNORA6, SNORA61, SNORA62, SNORA63, SNORA64, SNORA65, SNORA67, SNORA68, SNORA70, SNORA71B, SNORA71D, SNORA71E, SNORA72, SNORA75,
SNORA78, SNORA7A, SNORA80B, SNORA81, SNORA84, SNORA9, SNORD10, SNORD100, SNORD101, SNORD104, SNORD105, SNORD105B, SNORD110, SNORD117, SNORD12, SNORD12B, SNORD12C, SNORD139, SNORD15A, SNORD16, SNORD17, SNORD18A, SNORD1C, SNORD2, SNORD22,
SNORD24, SNORD25, SNORD26, SNORD27, SNORD28, SNORD29, SNORD30, SNORD31, SNORD32A, SNORD33, SNORD34, SNORD35A, SNORD35B, SNORD36A, SNORD36B, SNORD36C, SNORD37, SNORD38A, SNORD38B, SNORD42A, SNORD42B, SNORD43, SNORD44, SNORD45A, SNORD45C,
SNORD46, SNORD47, SNORD48, SNORD49A, SNORD49B, SNORD4A, SNORD4B, SNORD5, SNORD50A, SNORD50B, SNORD52, SNORD54, SNORD55, SNORD56, SNORD57, SNORD58A, SNORD58B, SNORD58C, SNORD59A, SNORD59B, SNORD60, SNORD61, SNORD65, SNORD68, SNORD72,
SNORD73A, SNORD74, SNORD75, SNORD76, SNORD77, SNORD80, SNORD81, SNORD83A, SNORD83B, SNORD86, SNORD87, SNORD88A, SNORD88B, SNORD93, SNORD95, SNORD96A, SNORD99, SNRK, SNRNP200, SNRNP25, SNRNP27, SNRNP35, SNRNP40, SNRNP48, SNRNP70,
SNRPA, SNRPA1, SNRPB, SNRPB2, SNRPC, SNRPD1, SNRPD2, SNRPD3, SNRPE, SNRPF, SNRPG, SNTB2, SNU13, SNUPN, SNURF, SNW1, SNX1, SNX10, SNX11, SNX13, SNX14, SNX15, SNX16, SNX17, SNX18,
SNX19, SNX2, SNX20, SNX21, SNX22, SNX24, SNX25, SNX27, SNX29, SNX3, SNX30, SNX32, SNX33, SNX4, SNX5, SNX6, SNX7, SNX8, SNX9, SOAT1, SOCS1, SOCS2, SOCS3, SOCS4, SOCS5,
SOCS6, SOCS7, SOD1, SOD2, SON, SORBS1, SORD, SORL1, SOS1, SOS2, SOSTDC1, SOWAHC, SOWAHD, SOX12, SOX13, SOX3, SOX30, SOX4, SOX9, SP1, SP100, SP110, SP140, SP140L, SP2,
SP3, SP4, SP5, SP8, SPA17, SPACA5, SPACA9, SPAG1, SPAG16, SPAG4, SPAG5, SPAG5-AS1, SPAG7, SPAG8, SPAG9, SPART-AS1, SPAST, SPATA17, SPATA2, SPATA20, SPATA24, SPATA2L, SPATA32, SPATA33, SPATA4,
SPATA6, SPATA6L, SPATA7, SPATC1, SPATC1L, SPATS2, SPC24, SPC25, SPCS1, SPCS2, SPCS3, SPDL1, SPDYA, SPDYC, SPECC1, SPECC1L, SPEF1, SPEN, SPEN-AS1, SPG11, SPG21, SPG7, SPHK1, SPHK2, SPI1,
SPIB, SPICE1, SPIDR, SPIN1, SPIN2B, SPIN3, SPINDOC, SPINK4, SPINT1, SPINT2, SPIRE1, SPMIP4, SPMIP8, SPN, SPNS1, SPOCD1, SPOP, SPOPL, SPOUT1, SPPL2A, SPPL2B, SPPL3, SPR, SPRED1, SPRED2,
SPRING1, SPRR2A, SPRR2B, SPRTN, SPRY2, SPRY4, SPRYD3, SPRYD4, SPRYD7, SPSB1, SPSB2, SPSB3, SPTAN1, SPTBN4, SPTBN5, SPTLC1, SPTLC2, SPTSSA, SPTSSB, SPTY2D1, SQLE, SQOR, SQSTM1, SRA1, SRBD1,
SRC, SRCAP, SRD5A1, SRD5A3, SREBF1, SREBF2, SREK1, SREK1IP1, SRF, SRFBP1, SRGAP1, SRGN, SRI, SRM, SRP14, SRP19, SRP54, SRP68, SRP72, SRP9, SRPK1, SRPK2, SRPRA, SRR, SRRD,
SRRM1, SRRM2, SRRM3, SRRT, SRSF1, SRSF10, SRSF11, SRSF2, SRSF3, SRSF4, SRSF5, SRSF6, SRSF7, SRSF8, SRSF9, SRXN1, SS18, SS18L1, SS18L2, SSB, SSBP1, SSBP2, SSBP3, SSBP4, SSC5D,
SSH1, SSH2, SSH3, SSNA1, SSR1, SSR2, SSR3, SSR4, SSR4P1, SSRP1, SSU72, SSX1, SSX2IP, ST13, ST14, ST20, ST20-AS1, ST20-MTHFS, ST3GAL1, ST3GAL2, ST3GAL3, ST3GAL4, ST3GAL5, ST3GAL6, ST6GAL1,
ST6GALNAC1, ST6GALNAC2, ST6GALNAC4, ST6GALNAC6, ST7, ST7-AS1, ST7-OT4, ST7L, ST8SIA1, ST8SIA4, ST8SIA6, STAG1, STAG2, STAG3, STAG3L2, STAG3L4, STAM, STAM2, STAMBP, STAMBPL1, STAP1, STAP2, STAR, STARD10, STARD3,
STARD3NL, STARD4, STARD5, STARD7, STARD9, STAT1, STAT2, STAT3, STAT4, STAT5A, STAT5B, STAT6, STAU1, STAU2, STBD1, STC1, STC2, STEAP1B, STEAP3, STEEP1, STIL, STIM1, STIM2, STIMATE, STIMATE-MUSTN1,
STING1, STIP1, STK10, STK11, STK11IP, STK16, STK17A, STK17B, STK24, STK25, STK26, STK3, STK33, STK35, STK36, STK38, STK38L, STK4, STK40, STKLD1, STMN1, STMN3, STMP1, STN1, STOM,
STOML1, STOML2, STON2, STPG1, STPG2, STRA13, STRADA, STRADB, STRAP, STRBP, STRIP1, STRIP2, STRN, STRN3, STRN4, STT3A, STT3B, STUB1, STUM, STX10, STX11, STX12, STX16, STX16-NPEPL1, STX17,
STX18, STX3, STX4, STX5, STX6, STX7, STX8, STXBP1, STXBP2, STXBP3, STXBP4, STXBP5, STYK1, STYX, STYXL1, SUB1, SUCLA2, SUCLG1, SUCLG2, SUCO, SUDS3, SUFU, SUGCT, SUGP1, SUGP2,
SUGT1, SUGT1P1, SUGT1P3, SULT2B1, SUMF1, SUMF2, SUMO1, SUMO2, SUMO3, SUN1, SUN2, SUOX, SUPT16H, SUPT20H, SUPT3H, SUPT4H1, SUPT5H, SUPT6H, SUPT7L, SUPV3L1, SURF1, SURF2, SURF4, SURF6, SUSD1,
SUSD3, SUSD6, SUV39H1, SUV39H2, SUZ12, SUZ12P1, SV2B, SVBP, SVIL, SVIP, SWAP70, SWI5, SWSAP1, SWT1, SYAP1, SYCE2, SYCE3, SYCN, SYCP2, SYCP2L, SYDE2, SYF2, SYK, SYMPK, SYNCRIP,
SYNE2, SYNE4, SYNGAP1, SYNGR2, SYNGR3, SYNGR4, SYNJ1, SYNJ2, SYNJ2BP, SYNJ2BP-COX16, SYNM, SYNPO2L, SYNRG, SYP, SYPL1, SYS1, SYS1-DBNDD2, SYT10, SYT11, SYT5, SYT7, SYTL1, SYTL2, SYTL3, SYVN1,
SZRD1, SZT2, TAB1, TAB2, TAB3, TACC3, TACO1, TACR1, TACSTD2, TADA1, TADA2A, TADA2B, TADA3, TAF1, TAF10, TAF11, TAF12, TAF13, TAF15, TAF1A, TAF1B, TAF1C, TAF1D, TAF2, TAF3,
TAF4, TAF4B, TAF5, TAF5L, TAF6, TAF6L, TAF7, TAF8, TAF9, TAF9B, TAFAZZIN, TAGAP, TAGLN2, TAL1, TALDO1, TAMM41, TANC1, TANGO2, TANGO6, TANK, TAOK1, TAOK2, TAOK3, TAPBPL, TARBP1,
TARBP2, TARDBP, TARS1, TARS2, TARS3, TAS1R1, TAS1R3, TASL, TASOR, TASOR2, TASP1, TATDN1, TATDN2, TATDN3, TAX1BP1, TAX1BP3, TBC1D1, TBC1D10A, TBC1D10B, TBC1D10C, TBC1D12, TBC1D13, TBC1D14, TBC1D15, TBC1D17,
TBC1D19, TBC1D2, TBC1D20, TBC1D22A, TBC1D22B, TBC1D23, TBC1D24, TBC1D25, TBC1D2B, TBC1D30, TBC1D31, TBC1D32, TBC1D4, TBC1D5, TBC1D7, TBC1D9, TBC1D9B, TBCA, TBCB, TBCC, TBCCD1, TBCD, TBCE, TBCEL, TBCK,
TBK1, TBL1X, TBL1XR1, TBL2, TBL3, TBP, TBPL1, TBX10, TBX18, TBX19, TBX21, TBX3, TBX6, TBXAS1, TCAF1, TCAIM, TCEA1, TCEA2, TCEAL1, TCEAL8, TCEANC, TCEANC2, TCERG1, TCF12, TCF25,
TCF3, TCF7, TCF7L2, TCFL5, TCHP, TCIRG1, TCL1A, TCOF1, TCP1, TCP11L1, TCP11L2, TCTA, TCTN1, TCTN3, TDG, TDP1, TDP2, TDRD3, TDRD7, TDRG1, TDRKH, TEAD1, TEAD2, TEAD3, TEC,
TECPR1, TECPR2, TECR, TEDC1, TEDC2, TEFM, TEKT4P2, TEKTIP1, TELO2, TEN1, TEN1-CDK3, TENT2, TENT4A, TENT4B, TENT5A, TENT5B, TENT5C, TEP1, TEPSIN, TERC, TERF1, TERF2, TERF2IP, TES, TESK1,
TESK2, TESMIN, TESPA1, TET1, TET2, TEX10, TEX14, TEX2, TEX22, TEX261, TEX264, TEX30, TEX9, TF, TFAM, TFAP2C, TFAP4, TFB1M, TFB2M, TFCP2, TFCP2L1, TFDP1, TFDP2, TFE3, TFEB,
TFF1, TFG, TFIP11, TFPI, TFPT, TFR2, TFRC, TGDS, TGFB1, TGFB2, TGFBR1, TGFBR3, TGFBRAP1, TGIF2, TGIF2-RAB5IF, TGOLN2, TGS1, THADA, THAP1, THAP10, THAP11, THAP12, THAP2, THAP3, THAP4,
THAP5, THAP6, THAP7, THAP7-AS1, THAP8, THAP9, THBD, THBS1, THBS3, THEM4, THEM6, THEMIS2, THG1L, THNSL1, THOC1, THOC2, THOC5, THOC6, THOC7, THOP1, THRA, THRAP3, THRB, THSD1P1, THUMPD1,
THUMPD2, THUMPD3, THYN1, TIA1, TIAL1, TICAM1, TICAM2, TICRR, TIFA, TIGAR, TIGD1, TIGD2, TIGD3, TIGD4, TIGD5, TIGD6, TIGD7, TIMCC, TIMELESS, TIMM10, TIMM10B, TIMM13, TIMM17A, TIMM17B, TIMM21,
TIMM22, TIMM29, TIMM44, TIMM50, TIMM8A, TIMM8B, TIMM9, TIMMDC1, TIMP1, TIMP3, TINAGL1, TINF2, TIPARP, TIPARP-AS1, TIPE1, TIPE2, TIPIN, TIPRL, TIRAP, TJAP1, TJP1, TJP2, TK1, TK2, TKFC,
TKT, TLCD1, TLCD3A, TLCD4, TLCD4-RWDD3, TLCD5, TLDC2, TLE1, TLE2, TLE3, TLE4, TLE5, TLE6, TLK2, TLL2, TLN1, TLNRD1, TLR1, TLR10, TLR5, TLR6, TLR9, TM2D1, TM2D2, TM2D3,
TM4SF19, TM4SF19-DYNLT2B, TM7SF2, TM7SF3, TM9SF1, TM9SF2, TM9SF3, TM9SF4, TMA16, TMA7, TMBIM1, TMBIM4, TMBIM6, TMC4, TMC6, TMC8, TMCC1, TMCO1, TMCO4, TMCO6, TMED1, TMED10, TMED2, TMED3, TMED4,
TMED5, TMED7, TMED7-TICAM2, TMED8, TMED9, TMEM101, TMEM102, TMEM105, TMEM106A, TMEM106B, TMEM106C, TMEM107, TMEM109, TMEM11, TMEM115, TMEM116, TMEM117, TMEM120A, TMEM120B, TMEM121, TMEM123, TMEM126A, TMEM126B, TMEM127, TMEM128,
TMEM129, TMEM131, TMEM131L, TMEM132A, TMEM134, TMEM135, TMEM138, TMEM140, TMEM141, TMEM143, TMEM144, TMEM147, TMEM14A, TMEM14B, TMEM14C, TMEM150A, TMEM154, TMEM156, TMEM160, TMEM161A, TMEM161B, TMEM164, TMEM165, TMEM167A, TMEM167B,
TMEM168, TMEM169, TMEM17, TMEM170A, TMEM170B, TMEM175, TMEM177, TMEM179B, TMEM18, TMEM181, TMEM183A, TMEM183BP, TMEM184A, TMEM184C, TMEM185A, TMEM185B, TMEM186, TMEM187, TMEM191A, TMEM192, TMEM198, TMEM198B, TMEM201, TMEM203, TMEM205,
TMEM208, TMEM209, TMEM214, TMEM216, TMEM217, TMEM219, TMEM222, TMEM223, TMEM230, TMEM231, TMEM233, TMEM234, TMEM237, TMEM238, TMEM242, TMEM243, TMEM245, TMEM248, TMEM25, TMEM250, TMEM253, TMEM255A, TMEM256, TMEM256-PLSCR3, TMEM258,
TMEM259, TMEM260, TMEM263, TMEM267, TMEM268, TMEM273, TMEM277P, TMEM33, TMEM37, TMEM38A, TMEM38B, TMEM39A, TMEM39B, TMEM41A, TMEM41B, TMEM42, TMEM43, TMEM44, TMEM45B, TMEM50A, TMEM50B, TMEM52, TMEM53, TMEM59, TMEM60,
TMEM62, TMEM63A, TMEM63B, TMEM64, TMEM65, TMEM67, TMEM68, TMEM69, TMEM70, TMEM72-AS1, TMEM74, TMEM79, TMEM80, TMEM87A, TMEM87B, TMEM8B, TMEM9, TMEM91, TMEM94, TMEM97, TMEM9B, TMF1, TMLHE, TMOD1, TMOD3,
TMPO, TMPPE, TMSB10, TMSB15B, TMSB4X, TMT1A, TMTC2, TMTC3, TMTC4, TMUB1, TMUB2, TMX1, TMX2, TMX2-CTNND1, TMX3, TMX4, TNFAIP1, TNFAIP3, TNFAIP8, TNFAIP8L2-SCNM1, TNFRSF10A, TNFRSF10A-DT, TNFRSF10B, TNFRSF10C, TNFRSF10D,
TNFRSF12A, TNFRSF13B, TNFRSF13C, TNFRSF14, TNFRSF17, TNFRSF19, TNFRSF1A, TNFRSF1B, TNFRSF21, TNFRSF4, TNFRSF6B, TNFRSF8, TNFSF13, TNFSF13B, TNFSF14, TNFSF4, TNFSF9, TNIK, TNIP1, TNIP2, TNK1, TNK2, TNKS, TNKS2, TNNC1,
TNNI3, TNPO1, TNPO2, TNPO3, TNRC18, TNRC6A, TNRC6B, TNS2, TOB1, TOB2, TOB2P1, TOE1, TOGARAM1, TOLLIP, TOM1, TOM1L1, TOM1L2, TOMM20, TOMM20L, TOMM22, TOMM34, TOMM40, TOMM40L, TOMM5, TOMM6,
TOMM7, TOMM70, TONSL, TOP1, TOP2A, TOP2B, TOP3A, TOP3B, TOP6BL, TOPBP1, TOPORS, TOR1A, TOR1AIP1, TOR1AIP2, TOR1B, TOR2A, TOR3A, TOR4A, TOX4, TP53, TP53BP1, TP53BP2, TP53I13, TP53I3, TP53INP1,
TP53INP2, TP53RK, TP53TG1, TP63, TP73, TPBG, TPCN1, TPD52, TPD52L1, TPD52L2, TPGS1, TPGS2, TPI1, TPI1P2, TPK1, TPM1, TPM2, TPMT, TPP1, TPP2, TPPP, TPR, TPRA1, TPRG1L, TPRKB,
TPRN, TPST1, TPST2, TPT1, TPTEP1, TPX2, TRA2A, TRA2B, TRABD, TRADD, TRAF1, TRAF2, TRAF3, TRAF3IP2, TRAF3IP2-AS1, TRAF3IP3, TRAF4, TRAF5, TRAF6, TRAF7, TRAFD1, TRAIP, TRAK2, TRAM1, TRAM2,
TRAP1, TRAPPC1, TRAPPC10, TRAPPC11, TRAPPC12, TRAPPC13, TRAPPC14, TRAPPC2, TRAPPC2B, TRAPPC2L, TRAPPC3, TRAPPC4, TRAPPC5, TRAPPC6A, TRAPPC6B, TRAPPC8, TRAPPC9, TRDMT1, TRERF1, TREX1, TRIAP1, TRIB1, TRIB2, TRIB3, TRIM11,
TRIM13, TRIM14, TRIM16, TRIM21, TRIM22, TRIM23, TRIM24, TRIM25, TRIM28, TRIM3, TRIM32, TRIM33, TRIM35, TRIM37, TRIM38, TRIM4, TRIM41, TRIM44, TRIM45, TRIM46, TRIM5, TRIM52, TRIM56, TRIM58, TRIM59,
TRIM6, TRIM6-TRIM34, TRIM61, TRIM62, TRIM65, TRIM68, TRIM69, TRIM7, TRIM8, TRIO, TRIP10, TRIP11, TRIP12, TRIP13, TRIP4, TRIP6, TRIQK, TRIR, TRIT1, TRMO, TRMT1, TRMT10A, TRMT10B, TRMT10C, TRMT11,
TRMT112, TRMT13, TRMT1L, TRMT2A, TRMT2B, TRMT44, TRMT5, TRMT6, TRMT61A, TRMT61B, TRMU, TRNAU1AP, TRNP1, TRNT1, TROAP, TRPC1, TRPC4AP, TRPM2, TRPM4, TRPM7, TRPS1, TRPT1, TRPV2, TRPV3, TRRAP,
TRUB1, TRUB2, TSACC, TSC1, TSC2, TSC22D1, TSC22D2, TSC22D3, TSC22D4, TSEN15, TSEN2, TSEN34, TSEN54, TSFM, TSG101, TSGA10, TSHZ1, TSKU, TSLIG2, TSLIG3A, TSLIG3B, TSLIG3C, TSN, TSNARE1, TSNAX,
TSNAX-DISC1, TSNAXIP1, TSPAN14, TSPAN15, TSPAN17, TSPAN3, TSPAN31, TSPAN32, TSPAN33, TSPAN4, TSPOAP1, TSPYL1, TSPYL2, TSPYL3, TSPYL4, TSPYL5, TSPYL6, TSR1, TSR2, TSR3, TSSC4, TSSK3, TSSK6, TST, TSTD1,
TSTD2, TTBK2, TTC1, TTC12, TTC13, TTC14, TTC16, TTC17, TTC19, TTC21A, TTC21B, TTC23, TTC23L, TTC27, TTC28-AS1, TTC3, TTC31, TTC32, TTC33, TTC38, TTC39C, TTC4, TTC41P, TTC5, TTC7A,
TTC8, TTC9, TTC9C, TTF1, TTF2, TTI1, TTI2, TTK, TTLL1, TTLL11, TTLL12, TTLL13, TTLL3, TTLL4, TTLL5, TTPAL, TTYH2, TTYH3, TUBA1A, TUBA1B, TUBA1C, TUBA4A, TUBA4B, TUBA8, TUBB1,
TUBB2A, TUBB3, TUBB4B, TUBB6, TUBD1, TUBE1, TUBG1, TUBG2, TUBGCP2, TUBGCP3, TUBGCP4, TUBGCP5, TUBGCP6, TUFM, TUFT1, TUG1, TULP2, TULP3, TUSC1, TUSC2, TUSC3, TUT1, TVP23B, TVP23C, TVP23C-CDRT4,
TWF1, TWF2, TWNK, TWSG1, TXLNA, TXLNB, TXLNG, TXN, TXN2, TXNDC11, TXNDC12, TXNDC15, TXNDC16, TXNDC17, TXNDC5, TXNDC9, TXNIP, TXNL1, TXNL4A, TXNL4B, TXNRD2, TXNRD3, TYK2, TYMP, TYMS,
TYMSOS, TYROBP, TYSND1, TYW1, TYW1B, TYW2, TYW3, TYW5, U2AF1, U2AF1L4, U2AF2, U2SURP, UACA, UAP1, UAP1L1, UBA1, UBA2, UBA3, UBA5, UBA52, UBA6, UBA7, UBAC1, UBAC2, UBAC2-AS1,
UBALD1, UBALD2, UBAP1, UBAP2, UBAP2L, UBASH3A, UBB, UBC, UBE2A, UBE2B, UBE2C, UBE2D1, UBE2D2, UBE2D3, UBE2D4, UBE2E1, UBE2E2, UBE2E3, UBE2F, UBE2F-SCLY, UBE2G1, UBE2G2, UBE2H, UBE2I, UBE2J1,
UBE2J2, UBE2K, UBE2L3, UBE2L6, UBE2M, UBE2N, UBE2O, UBE2Q1, UBE2Q2, UBE2Q2P1, UBE2R2, UQCC5, UQCC6, USF3, UTP25, UTP4, VCF1, VCF2, VIRMA, VMA12, VMA22, VPS26C, VPS35L, VPS50, VSIR,
WASHC2A, WASHC2C, WASHC3, WASHC4, WASHC5, WDCP, WDR97, WHRN, XTBD1, YJU2, YJU2B, YWHAH-AS1, ZBED11, ZBED8L, ZFTRAF1, ZNF22-AS1, ZNF875, ZNG1C, ZNG1E, ZNRD2

Set: PML
promyelocytic leukemia. The protein encoded by this gene is a member of the tripartite motif (TRIM) family. The TRIM motif includes three zinc-binding domains, a RING, a B-box type 1 and a B-box type 2, and a coiled-coil region. This phosphoprotein localizes to nuclear bodies where it functions as a transcription factor and tumor suppressor. Its expression is cell-cycle related and it regulates the p53 response to oncogenic signals. The gene is often involved in the translocation with the retinoic acid receptor alpha gene associated with acute promyelocytic leukemia (APL). Extensive alternative splicing of this gene results in several variations of the protein's central and C-terminal regions; all variants encode the same N-terminus. Alternatively spliced transcript variants encoding different isoforms have been identified. [provided by RefSeq, Jul 2008] (NCBI Entrez Gene Database, 5371)
Link: http://www.ncbi.nlm.nih.gov/gene/5371
